# K48-linked deubiquitinase activity

Organism: Bos taurus
Source: Gene Ontology annotations
Aspect: molecular function
Evidence codes: IBA biological aspect of ancestor; IEA electronic annotation

Hydrolysis of a ubiquitin unit from a ubiquitinated protein linked via the Lys48 residue of ubiquitin.

Genes annotated directly: enables, IEA (6):
- OTUD5 (OTU deubiquitinase 5)
- DESI2 (desumoylating isopeptidase 2)
- USP13 (ubiquitin specific peptidase 13)
- A0AAF6Z7L1
- MINDY4B (MINDY family member 4B)
- USP36 (ubiquitin specific peptidase 36)

Genes annotated directly: enables, IEA; IBA (4):
- MINDY4 (MINDY lysine 48 deubiquitinase 4)
- MINDY3 (MINDY lysine 48 deubiquitinase 3)
- MINDY1 (MINDY lysine 48 deubiquitinase 1)
- MINDY2 (MINDY lysine 48 deubiquitinase 2)

Identifier: GO:1990380
Synonyms: K48-specific deubiquitinase activity; K48-specific deubiquitinating activity; Lys48-specific deubiquitinase activity
Parent terms: is a deubiquitinase activity
